Organism: Xenopus tropicalis
Source: Gene Ontology annotations
Aspect: biological process
Evidence codes: IBA biological aspect of ancestor

Genes annotated directly (2):
- bicd1 (BICD cargo adaptor 1): involved in, IBA
- bicd2l (BICD cargo adaptor 2 like): involved in, IBA

Further genes annotated to more specific terms (240):
acd, ankrd24, anks4b, ap3d1, arf6, arf6.2, arfrp1, arl1, arl13a, arl13b, arl5a, arl5b, arl5c, arl6, atp13a2, aup1, aurkb, bbs1, bbs4, bcs1l, bicd2, c2cd3, camlg, cc2d2a, ccdc14,
cep192, cep78, cox18, cttnbp2nl, dnaaf11, dnaja1, dnajc15, dnajc19, dnlz, emc10, emc2, emc3, emc4, emc6, emc7, emc8, emc9, fam149b1, fam53a, fam53c, filip1, filip1l, gas2l1, gas2l2, gckr,
gdap1, get1, get3, get4, gid4, gin1, gnptab, grpel1, grpel2, heatr3, hikeshi, ift122, ift20, ift56, igf2r, immp1l, immp2l, insig1, insig2, ipo11, ipo13, ipo4, ipo5, ipo7, ipo8,
ipo9, kdelr1, kdelr2, kdelr3, KIAA0753, kics2, knl1, kntc1, kpna1, kpna2, kpna3, kpna4, kpna6, kpna7, kpnb1, lamp2, lamtor4, lamtor5, lmbrd1, lmna, lmnb1, lmnb2, lmnb3, LOC100485203, lonp2,
luzp1, m6pr, maip1, mapre1, mapre2, mapre3, mavs, mff, mid1, mid2, mipep, mmgt1, mon1a, mon2, mtbp, mtx1, mtx2, mtx3, neto1, neto2, neurl1b, nol8, nomo3, nup107, nup133,
nup153, nup155, nup188, nup214, nup50, nup54, nup62, nup85, nup88, nup93, nup98, nutf2, optn, oxa1l, pam16, paqr3, pcare, pcm1, pex1, pex10, pex12, pex13, pex14, pex19, pex2,
pex26, pex3, pex5, pex5l, pex6, pex7, pik3r4, plk1, pmpca, pmpcb, pphln1, ptpn23, pttg1ip, pttg1ip2, ran, ranbp2, rcc2, rer1, romo1, rpa1, rpa2, rpain, sack1d, sack1h, samm50,
scarb2, scg3, sec13, sh3bp4, slf1, snf8, snupn, sorl1, spdl1, sprn, stam, stil, sys1, tasor, tctn1, tctn2, terf2, timm17a, timm17b, timm21, timm23, timm44, timm50, tmem107, tmem111,
tmem147, tnpo1, tnpo2, tnpo3, tomm20, tomm22, tomm40, tomm40l, tomm7, tomm70, topbp1, tor1a, tor1b, tpr, tram1, tram2, ttc21a, ttc21b, ttk, tub, tulp1, tulp2, tulp3, ubl4a, uqcrc1,
ush1c, utp25, vps25, vps28, vps36, vps37a, vps37b, vps37d, vps41, vps8, washc2c, wdr35, wdr83os, XB5813854, zwilch

GO term: protein localization to organelle
A process in which a protein is transported to, or maintained in, a location within an organelle.
Identifier: GO:0033365
Synonyms: protein localisation to organelle; protein localization in organelle
Parent terms: is a intracellular protein localization
Child terms with annotated genes: protein localization to secretory granule (1); protein localization to Golgi apparatus (10); protein localization to chromosome (17); protein localization to nucleus (55); protein localization to endosome (3); protein localization to cytoskeleton (22); protein transmembrane import into intracellular organelle (31); protein insertion into ER membrane (20); protein localization to cilium (24); ubiquitin-dependent endocytosis (1); protein localization to mitochondrion (37); protein localization to endoplasmic reticulum (6); maintenance of protein localization in organelle (6); protein localization to peroxisome (14); protein localization to vacuole (29); protein localization to postsynaptic specialization membrane (2); protein localization to lipid droplet (1)
